Organism: Homo sapiens
Source: GenCC gene-disease validity submissions

Genes (1):
- FGF14 (fibroblast growth factor 14): strong (autosomal dominant, Labcorp Genetics (formerly Invitae)) PMID:12123606 PMID:12489043

Disease: spinocerebellar ataxia 27A
Identifier: MONDO:0008654
